microRNA set: Vmp1
Species: Mus musculus
Database: miEAA, NPInter mature

microRNAs (7):
- mmu-miR-190b-5p
- mmu-miR-212-3p
- mmu-miR-452-3p
- mmu-miR-421-3p
- mmu-miR-505-3p
- mmu-miR-190a-5p
- mmu-miR-132-3p
